Natural killer T(NKT) cell, Kidney
Mus musculus, CellMarker 2.0

Papers: Representation and relative abundance of cell-type selective markers in whole-kidney RNA-Seq data. Kidney international 2019 (PMID 30826016)
Tissue: Kidney
Condition: normal

Marker genes (6):
- Klrb1c (killer cell lectin-like receptor subfamily B member 1C): experiment (PMID 30826016)
- Cd8a (CD8 subunit alpha): experiment (PMID 30826016)
- Gzma (granzyme A): experiment (PMID 30826016)
- Fcgr3 (Fc receptor, IgG, low affinity III): experiment (PMID 30826016)
- Ncam1 (neural cell adhesion molecule 1): experiment (PMID 30826016)
- Cd4 (CD4 antigen): experiment (PMID 30826016)
